Organism: Homo sapiens
Source: DSigDB
Evidence: PubChem bioassay activity

Targets (6):
- CYP1A2 (cytochrome P450 family 1 subfamily A member 2)
- CYP2C19 (cytochrome P450 family 2 subfamily C member 19): Potency 15.8489 uM
- CYP2C9 (cytochrome P450 family 2 subfamily C member 9): Potency 12.5893 uM
- CYP2D6 (cytochrome P450 family 2 subfamily D member 6 (gene/pseudogene)): Potency 12.5893 uM
- CYP3A4 (cytochrome P450 family 3 subfamily A member 4): Potency 1.5849 uM
- TDP1 (tyrosyl-DNA phosphodiesterase 1): Potency 21.136 uM

Compound: clobenpropit
